activation of protein kinase B activity
Macaca mulatta, Gene Ontology annotations

Any process that initiates the activity of the inactive enzyme protein kinase B.

Identifier: GO:0032148
Synonyms: protein kinase B activation
Parent terms: is a activation of protein kinase activity
Aspect: biological process
Evidence codes: ISS sequence or structural similarity

Genes annotated directly (2):
- GAS6 (growth arrest specific 6): involved in, ISS
- PPIA (peptidylprolyl isomerase A): involved in, ISS
